# rectum cancer

Organism: Xenopus tropicalis
Source: Alliance of Genome Resources disease annotations
Evidence codes: IEA electronic annotation

A colorectal cancer that is located in the rectum.

Associated genes (11):
- ccng2 (cyclin G2): marker via orthology, IEA based on CCNG2 (Hsa)
- chd4 (chromodomain helicase DNA binding protein 4): implicated via orthology, IEA based on CHD4 (Hsa)
- cxcr4 (C-X-C motif chemokine receptor 4): marker via orthology, IEA based on CXCR4 (Hsa)
- cyp24a1 (cytochrome P450 family 24 subfamily A member 1): implicated via orthology, IEA based on CYP24A1 (Hsa)
- gpx3 (glutathione peroxidase 3): implicated via orthology, IEA based on GPX3 (Hsa)
- il6 (interleukin 6): implicated via orthology, IEA based on IL6 (Hsa)
- map3k1 (mitogen-activated protein kinase kinase kinase 1): implicated via orthology, IEA based on MAP3K1 (Hsa)
- mapk14 (mitogen-activated protein kinase 14): implicated via orthology, IEA based on MAPK14 (Hsa)
- mre11 (MRE11 homolog, double strand break repair nuclease): implicated via orthology, IEA based on MRE11 (Hsa)
- nbn (nibrin): implicated via orthology, IEA based on NBN (Hsa)
- xrcc5 (X-ray repair complementing defective repair in Chinese hamster cells 5): implicated via orthology, IEA based on XRCC5 (Hsa)

Further genes annotated to more specific terms (8):
- eef2.2 (eukaryotic translation elongation factor 2, gene 2)
- stat6 (signal transducer and activator of transcription 6)
- slc7a5 (solute carrier family 7 member 5)
- eef2 (eukaryotic translation elongation factor 2, gene 1)
- stat3 (signal transducer and activator of transcription 3 gene 1)
- stat4 (signal transducer and activator of transcription 4)
- kdm6a (lysine demethylase 6A)
- stat3.2 (signal transducer and activator of transcription 3, gene 2)

Identifier: DOID:1993
Synonyms: cancer of rectum; carcinoma of rectum; carcinoma of the rectum; malignant neoplasm of rectum; malignant rectal tumor; malignant rectum tumor
Parent terms: is a colorectal cancer
Child terms with annotated genes: Rectum Carcinoma (8)
